Oligo L5-6 Opalin Ldlrap1 (id:480)
Homo sapiens, Enrichr library HuBMAP ASCT plus B augmented w RNAseq Coexpression

Set type: marker genes of a cell type
Resource: https://hubmapconsortium.github.io/ccf-asct-reporter/

Genes (98):
KCNA1, GFAP, LOC105376917, SLC17A7, GABRG2, LGI3, SLC32A1, GRIA2, PSD2, CALN1, GAD2, DGKB, CPNE6, PABPC1L2B, PMP2, HPCA, SLC12A5, TCEAL5, ARPP21, ADGRA1, CCK, MOG, CACNG3, DLGAP2, HEPN1,
MYT1L, MOBP, LRTM2, PLP1, VSTM2B, SPHKAP, NAPB, NTSR2, SHISA7, RBFOX1, TMEM278, FAM163B, GABRG1, PEX5L, HAPLN2, HTR5A, ANKS1B, ELAVL3, SNCB, ATP2B3, ETNPPL, CNTN2, SOHLH1, SLC39A12, SV2B,
HHATL, NEUROD6, ST8SIA3, GABRA1, LGI1, MT3, SLC1A2, SLCO1A2, HTR1A, KCNC2, OPALIN, TBR1, GRM3, CNTNAP4, CNDP1, CBLN4, SLC6A7, LY6H, KCNJ10, SLC6A1, GRIN2B, NGB, ATP2B2, CAMK2A, KCNJ9,
SLC24A2, SCN2B, SLITRK1, OPCML, LRRTM3, GRM5, NCAN, AQP4, GPR37L1, GABRA4, CABP1, STMN4, TMEM235, RIT2, MAG, GABRB1, CA10, MMD2, SYNPR, TNR, TCEAL6, AMER2, PRR18
